# LHX4 (LIM homeobox 4)

Organism: Homo sapiens
Source: ChEA3 tissue library, adipose
Content: genes co-expressed with the factor in samples of this tissue

Co-expressed genes (300):
XYLB, PCDHGA6, LRP2BP, SLC52A1, LRAT, ZNF483, MGA, XKR4, TRMT9B, MSX1, GCNT3, DUSP18, SKA1, STXBP4, ZNF490, RSKR, FBXO24, ATP6V0A2, CTD-2521M24.4, AC012454.4, RP11-174O3.3, TPH1, ZNF891, ARK2C, CCNB3P1,
BEND2, TMEM105, ZC3H8, ZNF492, ZNF200, ATXN7, TMEM239, TMEM266, ZNF273, RP11-44M6.3, PXYLP1, MYH7B, HDAC1P2, CDKL5, TAT, MEIOC, ZNF791, MTRNR2L7, AFG2A, GSTO2, NDE1, NR6A1, SUCLG2P4, RP1-296G17.3, PRRC2C,
FBXO36, PSG2, LCA5L, ZNF462, RAD54L2, RP11-10O17.1, ZNF321P, WIPF3, CA14, RBM22P2, RP11-270M14.1, RP11-15G8.1, AC023283.1, LRRC74B, FBXL20, CTD-2370N5.3, MORN3, CLIP1, KCTD9P1, KCNJ15, RP11-44F14.1, METTL16, COL19A1, ZNF876P, AGBL2,
RBFOX3, CEP97, AKNAD1, SLC18A1, YLPM1, ZBTB8B, ADD2, GPR83, CIMIP2A, TNIP3, LRRC2, WBP2NL, AKAP6, EYA3, RPL32P3, FAM74A4, SPIB, CEP128, AICDA, KIF6, MKRN9P, KLHL33, RUNX1T1, ZNF557, ZCCHC7,
TNFSF15, PLD5, ZNF674, TTC39B, ZBTB8A, ARHGEF9, FAM186B, KAT6A, GJA1P1, ZNF285, RP1-34L19.1, B3GALT1, HTN1, USP8, CFAP107, SFI1, EML6, SAG, GANC, TBC1D32, SLC36A2, TNRC6B, POU2F3, BCORP1, NIN,
RP11-157G21.2, KCNMB1, ZIC1, PCDH15, RP11-484L7.1, NUCLEOLINP1, AC083899.1, CYP20A1, C6orf132, RPL3L, CHST12, CLASP1, TATDN2P3, ATP2C2, DLGAP1, ZNF141, NBPF9, SPIRE2, ZNF583, GEMIN6, ZNF605, LRRC49, OPA3, ANKRD20A19P, ZNF562,
FAM193A, AC002429.5, TTC22, DNAJC21, LPAR3, KB-1980E6.2, ZSWIM1, RP11-548H18.2, GTF2IP13, ZFHX4, PEAK3, GPR157, E2F5, MIR9-1HG, C10orf67, SRGAP2B, RGS9, LRRC19, ASAP1, STPG2, CACNB2, PABPC1L2A, NAALADL2, CNNM2, ORC6,
ZBTB25, ERC1, KAT6B, CRB1, SRGAP3, ZNF506, ZNF595, CTC-479C5.12, TRIP11, MTCYBP11, LRRFIP1P1, ZNF470, KIAA1328, OTUD4P1, AC074141.3, ZNF407, RPRD2, RP11-680E19.1, HELB, ATP8A2, BLOC1S6, ATP1A4, PCDHA10, CD160, PER2,
RP11-820K3.2, KIF3B, AP004289.2, RNF168, KIAA0586, TAS2R3, SRGAP1, PRDM2, RAB3IP, HNF4A, ZYG11A, CECR2, SERBP1P5, ZNF426, NPM1P27, BOD1L1, ATAD5, ZBTB39, KIN, PRDM1, PEAK1, PRSS27, TSPAN10, MTCO3P11, OR7E126P,
CFAP251, RP1-179N16.3, LCOR, ASB3, FGF23, ZNF625, NOL4, CTD-2017C7.3, AAK1, DPY19L2P2, DNAL1, RPS6KA5, CTCFL, ZNF790, ACSF3, BRD7P1, CYP3A5, GON4L, RPL7P21, PARD6B, ARHGAP28, KMT2A, ADAMTSL3, BPTF, TBC1D8B,
AC005752.10, ABC7-42418200C9.1, ABI2, ZNF713, AC138517.6, LINC00431, RP11-234A1.1, KRT18P5, RPS7P1, NIFKP4, SNX22, NRBF2P5, RRP15, TMEM41A, TAGLN2P1, TP53TG3D, ZNF585B, AC009948.7, RPL6P2, TPR, RP11-619A10.1, MIP, TP53BP1, SH3TC2, TEX9,
RP3-347M6.2, TFAP2B, KCNN3, EFCAB11, RP11-38O23.4, MEIOSIN, SFT2D2, FANCD2, AOC1, SYCP3, RP11-325O24.5, DDX11L9, RP11-274B21.1, RP11-451G4.2, MDGA2, SPECC1, AC008686.1, RP11-603J24.7, LINC01347, NEUROD1, EPHX4, RP11-423E7.1, EP300, NLGN3, ZSCAN22
